Organism: Mus musculus (genes given as human orthologs)
Source: Harmonizome dataset MPO Gene-Phenotype Associations
Set type: phenotype
Association: gene-phenotype associations from phenotyping studies of knockout mice
Measurement: association by various assays depending on phenotype

Genes (17):
ERBB3, MYH10, GLI3, MKS1, RND3, NPAS3, L1CAM, DLG5, NEK1, NAPA, KDM2B, HTT, RFX4, FOXC1, UCHL5, HYDIN, SPTAN1

Set: abnormal cerebral aqueduct morphology
any structural anomaly of the channel in the mesencephalon that connects the third and fourth ventricles (Mammalian Phenotype Ontology, MP_0005537)
Link: http://www.informatics.jax.org/searches/Phat.cgi?id=MP:0005537
